Organism: Candida dubliniensis CD36
Source: Gene Ontology annotations
Aspect: biological process
Evidence codes: IEA electronic annotation

Genes annotated directly (1):
- PDE1 (3',5'-cyclic-nucleotide phosphodiesterase PDE1): acts upstream of or within, IEA

Further genes annotated to more specific terms (1):
- SCH9 (serine/threonine protein kinase)

GO term: negative regulation of adenylate cyclase-activating G protein-coupled receptor signaling pathway
Any process that stops, prevents or reduces the frequency, rate or extent of an adenylate cyclase-activating G protein-coupled receptor signaling pathway.
Identifier: GO:0106072
Synonyms: negative regulation of adenylate cyclase-activating G-protein coupled receptor signaling pathway
Parent terms: is a negative regulation of G protein-coupled receptor signaling pathway; is a regulation of adenylate cyclase-activating G protein-coupled receptor signaling pathway
Regulates: negatively regulates adenylate cyclase-activating G protein-coupled receptor signaling pathway
Child terms with annotated genes: negative regulation of adenylate cyclase-activating glucose-activated G protein-coupled receptor signaling pathway (2)
